Curated Gene Ontology annotations of one organism
Evidence codes: IGI genetic interaction; IMP mutant phenotype; ISS sequence or structural similarity

alcohol dehydrogenase (NAD+) activity (molecular function, GO:0004022)
- Adh (Alcohol dehydrogenase): enables, ISS

P granule organization (biological process, GO:0030719)
- osk (HTH OST-type domain-containing protein): involved in, IGI with FB:FBgn0003015 PMID:17151014

nuclear body organization (biological process, GO:0030575)
- osk: involved in, IMP PMID:17151014

pole cell formation (biological process, GO:0007279)
- osk: involved in, IGI with FB:FBgn0003015 PMID:17151014

Organism: Drosophila immigrans
